Organism: Rattus norvegicus
Source: Gene Ontology annotations
Aspect: biological process
Evidence codes: IBA biological aspect of ancestor; IEA electronic annotation; IMP mutant phenotype; ISO sequence orthology; ISS sequence or structural similarity

Genes annotated directly (12):
- Cdk5rap2 (CDK5 regulatory subunit associated protein 2): involved in, ISS; IEA; ISO
- Cep120 (centrosomal protein 120): involved in, IBA; IEA; ISO
- Ckap5 (cytoskeleton associated protein 5): acts upstream of or within, ISO | involved in, IEA; ISO
- Dnm2 (dynamin 2): involved in, IMP PMID:15048127
- Haus1 (HAUS augmin-like complex, subunit 1): involved in, ISS; IBA; IEA; ISO
- Haus4 (HAUS augmin-like complex, subunit 4): involved in, IEA; IBA; ISO
- Haus5 (HAUS augmin-like complex, subunit 5): involved in, IEA; IBA; ISO
- Haus8 (HAUS augmin-like complex, subunit 8): involved in, ISS; IBA; ISO
- Pard6a (par-6 family cell polarity regulator alpha): involved in, ISS; IBA; ISO
- Sdccag8 (SHH signaling and ciliogenesis regulator SDCCAG8): involved in, IEA
- Ssx2ip (SSX family member 2 interacting protein): involved in, ISS; IEA; ISO
- Uxt (ubiquitously-expressed, prefoldin-like chaperone): involved in, ISS; IEA; ISO

Genes annotated directly: involved in, ISS; ISO (7):
- Cep44 (centrosomal protein 44)
- Arl2 (ARF like GTPase 2)
- Golga2 (golgin A2)
- Npm1 (nucleophosmin 1)
- Ppp1r12a (protein phosphatase 1, regulatory subunit 12A)
- Pclaf (PCNA clamp associated factor)
- Plk1 (polo-like kinase 1)

Genes annotated directly: involved in, IBA (4):
Cep192, Kiaa1614, Pard6b, Pde4dip

Genes annotated directly: involved in, IEA; ISO (11):
Cep68, Chd3, Crocc, Haus2, Haus6, Haus7, Hepacam2, Pcm1, Slc16a1, Uvrag, Xrcc2

Genes annotated directly: acts upstream of or within, ISO (7):
Fbxo30 Fes Gadd45a Bnip2 Brca1 Ccdc42 Aurka

Genes annotated directly: involved in, ISO (5):
- Bbs4 (Bardet-Biedl syndrome 4)
- Haus3 (HAUS augmin-like complex, subunit 3)
- Nup62 (nucleoporin 62)
- Poln (DNA polymerase nu)
- Tuba1a (tubulin, alpha 1A)

Shown not to apply (1):
- Cc2d1a (coiled-coil and C2 domain containing 1A): acts upstream of or within, ISO

Further genes annotated to more specific terms (43):
- Chordc1 (cysteine and histidine rich domain containing 1)
- Cpap
- Ndel1 (nudE neurodevelopment protein 1-like 1)
- Cntln (centlein)
- Poc5 (POC5 centriolar protein)
- Nin (ninein)
- Stil (STIL, centriolar assembly protein)
- Ctnnb1 (catenin beta 1)
- Wdr62 (WD repeat domain 62)
- C2cd3 (C2 domain containing 3 centriole elongation regulator)
- Kif15 (kinesin family member 15)
- Nde1 (nudE neurodevelopment protein 1)
- Kif3a (kinesin family member 3a)
- Brca2 (BRCA2, DNA repair associated)
- Sass6 (SAS-6 centriolar assembly protein)
- Deup1 (deuterosome assembly protein 1)
- Sac3d1 (SAC3 domain containing 1)
- Usp33 (ubiquitin specific peptidase 33)
- Poc1b (POC1 centriolar protein B)
- Sgo1 (shugoshin 1)
- Cetn2 (centrin 2)
- Itgb1bp2 (integrin subunit beta 1 binding protein 2)
- Nek2 (NIMA-related kinase 2)
- Cep63 (centrosomal protein 63)
- Cep295 (centrosomal protein 295)
- Cntrob (centrobin, centriole duplication and spindle assembly protein)
- Ccp110 (centriolar coiled-coil protein 110)
- Cep85 (centrosomal protein 85)
- Kif11 (kinesin family member 11)
- 4933427D14Rikl (RIKEN cDNA 4933427D14 gene like)
- Cep72 (centrosomal protein 72)
- Rock2 (Rho-associated coiled-coil containing protein kinase 2)
- Cdk2 (cyclin dependent kinase 2)
- Ccdc57 (coiled-coil domain containing 57)
- Odf2 (outer dense fiber of sperm tails 2)
- Dctn1 (dynactin subunit 1)
- Brsk1 (BR serine/threonine kinase 1)
- Plk4 (polo-like kinase 4)
- Ndc80 (NDC80 kinetochore complex component)
- Arhgef10 (Rho guanine nucleotide exchange factor 10)
- Cetn4 (centrin 4)
- Cep135 (centrosomal protein 135)
- Cep250 (centrosomal protein 250)

GO term: centrosome cycle
The cell cycle process in which centrosome duplication and separation takes place. The centrosome cycle can operate with a considerable degree of independence from other processes of the cell cycle.
Identifier: GO:0007098
Synonyms: centrosome organisation; centrosome organization
Parent terms: is a cell cycle process; is a microtubule organizing center organization
Child terms with annotated genes: centriole-centriole cohesion (11); regulation of centriole-centriole cohesion (3); centrosome duplication (35); centrosome separation (8)
